regulation of memory t cell differentiation
Homo sapiens, Harmonizome dataset GO Biological Process Annotations

Any process that modulates the frequency, rate, or extent of memory T cell differentiation. (Gene Ontology, GO_0043380)

Link: http://amigo.geneontology.org/amigo/term/GO:0043380
Set type: biological process
Association: gene-biological process associations from curated gene annotations
Measurement: association by literature curation

Genes (8):
BCL6, CD46, IFNL1, IL12B, IL12RB1, IL23A, IL23R, TNFSF4
